Organism: Mus musculus
Source: miEAA, miRTarBase mature

microRNAs (1):
mmu-miR-425-5p

microRNA set: Clstn3
